Set: LysoSM(d18:0)
Species: Homo sapiens
Database: Harmonizome dataset HMDB Metabolites of Enzymes
Link: http://www.hmdb.ca/metabolites/HMDB12082
Set type: metabolite
Association: protein-metabolite associations by manual literature curation
Measurement: association by literature curation

Genes (10):
SMPD4, B3GAT1, GBA2, ENPP7, PLCD3, SMPD3, SAMD8, SMPD1, SMPD2, PSAP
